proteasome-activating activity
Rattus norvegicus, Gene Ontology annotations

Catalysis of the reaction: ATP + H2O = ADP + phosphate, which promotes unfolding of protein substrates, and channel opening of the core proteasome.

Identifier: GO:0036402
Synonyms: ATPase involved in positive regulation of proteasomal protein catabolic process; proteasomal ATPase activity; proteasome-activating ATPase activity
Parent terms: is a polypeptide conformation or assembly isomerase activity; is a ATP-dependent activity
Aspect: molecular function
Evidence codes: IBA biological aspect of ancestor; ISO sequence orthology

Genes annotated directly (1):
- Psmc2 (proteasome 26S subunit, ATPase 2): enables, IBA; ISO

Genes annotated directly: enables, IBA (4):
- Psmc5 (proteasome 26S subunit, ATPase 5)
- Psmc3 (proteasome 26S subunit, ATPase 3)
- Psmc1 (proteasome 26S subunit, ATPase 1)
- Psmc4 (proteasome 26S subunit, ATPase 4)
